Bone marrow myeloid dysplasia
Homo sapiens, DisGeNET, all sources

UMLS: C1320638
Class: Neoplastic Process

Score below 0.1, mostly text-mined (9):
- ADA (adenosine deaminase)
- CD34 (CD34 molecule)
- CCR7 (C-C motif chemokine receptor 7)
- CSF1R (colony stimulating factor 1 receptor)
- EPO (erythropoietin)
- MECOM (MDS1 and EVI1 complex locus)
- GATA1 (GATA binding protein 1)
- TFRC (transferrin receptor)
- DICER1 (dicer 1, ribonuclease III)
